# uncoupling

Organism: Homo sapiens
Source: Harmonizome dataset GeneRIF Biological Term Annotations
Set type: biological term
Association: gene-biological term associations from literature-supported statements describing functions of genes
Measurement: association by literature curation

Genes (81):
- PPARA (peroxisome proliferator activated receptor alpha)
- CD1D (CD1d molecule)
- MAPK14 (mitogen-activated protein kinase 14)
- UBIAD1 (UbiA prenyltransferase domain containing 1)
- OLR1 (oxidized low density lipoprotein receptor 1)
- PPARGC1A (PPARG coactivator 1 alpha)
- CYBB (cytochrome b-245 beta chain)
- KCND2 (potassium voltage-gated channel subfamily D member 2)
- LRRK2 (leucine rich repeat kinase 2)
- TFRC (transferrin receptor)
- TRPM2 (transient receptor potential cation channel subfamily M member 2)
- MYCN (MYCN proto-oncogene, bHLH transcription factor)
- GJA1 (gap junction protein alpha 1)
- SLC20A2 (solute carrier family 20 member 2)
- IRS1 (insulin receptor substrate 1)
- UBE2I (ubiquitin conjugating enzyme E2 I)
- ILK (integrin linked kinase)
- MAPK3 (mitogen-activated protein kinase 3)
- IGF1 (insulin like growth factor 1)
- MPZ (myelin protein zero)
- CSF1R (colony stimulating factor 1 receptor)
- NPPB (natriuretic peptide B)
- AVPR1A (arginine vasopressin receptor 1A)
- NOS3 (nitric oxide synthase 3)
- UCP2 (uncoupling protein 2)
- CYP2C9 (cytochrome P450 family 2 subfamily C member 9)
- VDR (vitamin D receptor)
- BRAF (B-Raf proto-oncogene, serine/threonine kinase)
- F3 (coagulation factor III, tissue factor)
- ERBB2 (erb-b2 receptor tyrosine kinase 2)
- ARG2 (arginase 2)
- CRP (C-reactive protein)
- PLAGL2 (PLAG1 like zinc finger 2)
- TP53 (tumor protein p53)
- ARG1 (arginase 1)
- PPARG (peroxisome proliferator activated receptor gamma)
- SOD2 (superoxide dismutase 2)
- CD163 (CD163 molecule)
- UCP3 (uncoupling protein 3)
- AURKA (aurora kinase A)
- GCLC (glutamate-cysteine ligase catalytic subunit)
- ADRB1 (adrenoceptor beta 1)
- MAPK7 (mitogen-activated protein kinase 7)
- MAPK1 (mitogen-activated protein kinase 1)
- FTO (FTO alpha-ketoglutarate dependent dioxygenase)
- CCL3 (C-C motif chemokine ligand 3)
- PPARD (peroxisome proliferator activated receptor delta)
- SESN2 (sestrin 2)
- GRK2 (G protein-coupled receptor kinase 2)
- GCG (glucagon)
- SHANK3 (SH3 and multiple ankyrin repeat domains 3)
- JAK2 (Janus kinase 2)
- SLC25A47 (solute carrier family 25 member 47)
- HTR4 (5-hydroxytryptamine receptor 4)
- HBB (hemoglobin subunit beta)
- CREBBP (CREB binding lysine acetyltransferase)
- LIMS1 (LIM zinc finger domain containing 1)
- SLC2A4 (solute carrier family 2 member 4)
- GGT1 (gamma-glutamyltransferase 1)
- SLC6A4 (solute carrier family 6 member 4)
- SLC20A1 (solute carrier family 20 member 1)
- SRC (SRC proto-oncogene, non-receptor tyrosine kinase)
- HOMER1 (homer scaffold protein 1)
- PRKCA (protein kinase C alpha)
- CHRNA7 (cholinergic receptor nicotinic alpha 7 subunit)
- UCP1 (uncoupling protein 1)
- FOXO3 (forkhead box O3)
- INS (insulin)
- MIR133A1 (microRNA 133a-1)
- HP (haptoglobin)
- AKT1 (AKT serine/threonine kinase 1)
- PTK2 (protein tyrosine kinase 2)
- SLC25A27 (solute carrier family 25 member 27)
- IGF1R (insulin like growth factor 1 receptor)
- MTOR (mechanistic target of rapamycin kinase)
- NOS1 (nitric oxide synthase 1)
- NFE2L2 (NFE2 like bZIP transcription factor 2)
- EIF6 (eukaryotic translation initiation factor 6)
- CACNA1A (calcium voltage-gated channel subunit alpha1 A)
- RPS6KB1 (ribosomal protein S6 kinase B1)
- SERPINE1 (serpin family E member 1)
